# Skin/Hair/Eye Pigmentation, Variation In, 10

Organism: Homo sapiens
Source: Rat Genome Database disease ontology annotations
Evidence codes: IAGP association of genotype and phenotype

Genes annotated directly (1):
- TPCN2 (two pore segment channel 2): IAGP from ClinVar; IAGP from OMIM; IAGP from ClinVar PMID:25741868

Identifier: DOID:9000097
Synonyms: SHEP10; Skin-Hair-Eye Pigmentation 10, Blond-Brown Hair
Parent terms: is a pigmentation disease; is a Skin Abnormalities
